mmu-miR-881-3p
Mus musculus, RegNetwork

Targets (288):
Xpo1, Smc3, Rprd2, Pcdhac2, Dusp13, Plagl2, Col9a3, Trpm1, Lrp3, Creb5, Fndc3a, Stab1, Unc45b, Adamtsl3, Ier5, 1700013H16Rik, Rad51d, Ehbp1, BC094916, Lhfp, Vps29, Lonrf1, Eya1, Cxcl3, Mplkip,
Esco1, Ctbp1, Rhox2e, Tspan7, Csf1, Osbpl6, Larp4, Rhpn2, Plekha5, Sec24d, Bcdin3d, Map3k12, Rag1, Akap6, Strbp, Zeb1, Klhdc1, Dennd2d, Snap25, Lrrn3, Sox5, Ube2n, Sip1, Med13, Cript,
Dusp3, Gabrb3, Pcdha12, Cdh11, Map4k5, Pofut1, Emc2, Rsbn1, Pecam1, Tpp2, Xkr7, Fcrl1, Slc12a2, Ccz1, Ctdspl2, Ube3a, B3gnt5, Zfpm2, Tmem9b, Gabpb1, Camta1, Ptprg, Ascc2, Gpbp1l1, Asxl1,
Adh1, Tac1, Syn3, Kdm1b, Kcnip4, Spp1, Ppp2r2a, Paip1, Pdgfd, Fam53c, Bud13, Pou5f1, Lef1, Rtl8c, Hsd11b1, Pin1, Slc44a1, Ino80d, Apeh, Dach1, Rnf146, Cep57l1, Atxn1, Arid4b, BC032203,
Cyb5b, Hmbox1, Barx1, Arl4c, Cdk17, Lrch3, Kdm6a, Sec22b, Elk1, Dguok, Adgrb3, Rtl8b, Plk4, Wdr43, Cald1, Tnrc6b, Mmrn1, Lair1, Nme6, Tfb1m, Safb2, Slc25a20, Mbd5, Braf, Zbtb10,
Xpo7, Siah1a, Faf1, Terf2, Tsc22d2, Golph3, Helb, Nup35, Tnc, Mtdh, 4930523C07Rik, Ccndbp1, Clcn5, Mier3, Hfm1, Mpst, Umod, Lin7a, Pcdha9, Nxpe4, Pcdhac1, Sugp1, Rab6a, Alpl, Lrfn5,
Taok1, Sf3b3, Cadm1, Acbd6, Rybp, Septin7, Ahsa2, Adcy9, Fktn, Rhebl1, Bcl11a, Ptrh1, Map4k4, Kbtbd11, Pcdha10, Cdyl2, Glra2, Taf12, Rhot1, Kcna2, Postn, Efnb2, Rab2a, Abl2, Fastkd3,
Zfp366, Usp10, Ehf, Mtf2, Gcsh, Akap10, Klhl2, Trio, Mpp7, Pigh, Mfhas1, Pif1, Mbnl3, Hhex, Agbl5, Ctdsp2, Zfp318, Ywhaz, Azin1, Klhl41, Oca2, Hoxb4, Pam, Mybl1, Nqo2,
Clptm1, Mylk, Fuz, Myod1, Ptprf, Ptx3, Arih1, Arpc3, Tmem60, Serpinc1, Reck, Ube2b, Fbp2, Rgs3, Rbpj, R3hdm2, Rngtt, Gjc1, Nrf1, Nt5c3b, Sos2, Ube2a, Atp8a2, Arhgef25, Zmynd11,
Supt20, Psme1, Rad23b, Morf4l2, Phaf1, Ints13, Fubp1, BC013529, Kcnmb4, Pcdha1, Tll1, Sema3b, I830077J02Rik, Mepce, Gde1, Ankfn1, 1700102P08Rik, Nptx1, Mfap3l, Ankib1, Atn1, Otud4, Cacna2d1, Fam110b, Dnajb4,
Arf6, Gnpat, Elapor1, Pcdha11, Gtf2b, Rere, Cadps, Srgn, Zbtb37, Alg9, Sbno1, Scaper, Slc1a2, Npm1, Rbm27, Foxp2, Rsph6a, Tspan12, Sema3f, Zfp384, Baz2b, Tut7, Ythdc1, Rbm11, Rsrp1,
Arpp21, Zfp704, Plppr1, Ctsh, Nr3c1, Gli1, Myo5b, Fgf10, Sord, Kdm3b, Samt2, Coq10a, Tasp1
